Gene list: PMC7036277-peerj-08-8662-s004.xlsx-62 Genes Were Upregulated In th-Supplemental Table S2 62 Genes Were Upregulated In The EN2-Eca109 Cells As Compared With The NEO-Eca109 Cells Related To Figure 5A EN2
Species: Homo sapiens
Database: Enrichr library Rummagene transcription factors
Study: PMC7036277
Set type: gene sets mined from supplementary tables of open-access papers
Resource: https://rummagene.com/

Genes (68):
ADAMTS6 AKR1C1 AKR1C2 AKR1C3 AKR1C4 ARHGAP31 BGN C1S C3AR1 CCDC122 CD248 CDKL3 COL6A1 COL6A2 CRABP2 CSF2RA CTSS CXCL11 DIO2 DKK3 EN2 EVI2A FAM107B FAM124B FLI1
FPR1 FRZB FST GBP1 GBP2 GBP3 HSD11B1 IGFBP3 IL2RB IL2RG IL3RA KLRC1 KLRC2 KLRC4 LAMP3 LCA5L MAP2K6 MOCOS MX1 MX2 NAV1 NMRK1 OAS2 OGFRL1 PDE3B
PDE7B PKIA PLCL2 POPDC3 PRKAR2B RHOXF1 SERPINB3 SERPINB4 SH3KBP1 SMARCA1 SPARC ST3GAL6 STEAP1 STEAP1B TMEM45A TXNDC9 ZNF780A ZNF780B
